2-methylcitrate synthase activity
Escherichia coli K-12, Gene Ontology annotations

Catalysis of the reaction: H2O + oxaloacetate + propanoyl-CoA = (2R,3S)-2-methylcitrate + CoA + H+.

Identifier: GO:0050440
Parent terms: is a acyltransferase activity, acyl groups converted into alkyl on transfer
Aspect: molecular function
Evidence codes: EXP inferred from experiment; IBA biological aspect of ancestor; IDA direct assay; IEA electronic annotation

Genes annotated directly (1):
- prpC (2-methylcitrate synthase): enables, EXP PMID:12473114; IDA PMID:9325432; IDA PMID:9579066; IEA; 1 more
